Organism: Homo sapiens
Source: GenCC gene-disease validity submissions

Genes (1):
- EEF2 (eukaryotic translation elongation factor 2): strong (autosomal dominant, Labcorp Genetics (formerly Invitae)) PMID:15732118 PMID:23001565; supportive (autosomal dominant, Orphanet) PMID:20301317 PMID:23001565; strong (autosomal dominant, PanelApp Australia) PMID:15732118 PMID:23001565; moderate (autosomal dominant, ClinGen) PMID:23001565 PMID:33355653

Disease: spinocerebellar ataxia type 26
Identifier: MONDO:0012246
